GO term: negative regulation of autophagosome maturation
Species: Xenopus tropicalis
Database: Gene Ontology annotations
Description: Any process that stops, prevents or reduces the frequency, rate or extent of autophagosome maturation.
Identifier: GO:1901097
Synonyms: down regulation of autophagic vacuole fusion; down regulation of autophagic vacuole maturation; down regulation of autophagosome maturation; down-regulation of autophagic vacuole fusion; down-regulation of autophagic vacuole maturation; down-regulation of autophagosome maturation
Parent terms: is a negative regulation of macroautophagy; is a negative regulation of protein-containing complex disassembly; is a regulation of autophagosome maturation
Regulates: negatively regulates autophagosome maturation
Aspect: biological process
Evidence codes: IBA biological aspect of ancestor; ISS sequence or structural similarity

Genes annotated directly (3):
- rubcn (RUN domain and cysteine-rich domain containing, Beclin 1-interacting protein): involved in, IBA
- phf23 (PHD finger protein 23): involved in, IBA
- tmem39a (transmembrane protein 39A): acts upstream of or within, ISS | involved in, IBA
